Organism: Mus musculus
Source: miEAA, GO Annotations indirect mature

microRNAs (76):
- mmu-let-7a-5p
- mmu-let-7b-5p
- mmu-let-7c-5p
- mmu-miR-103-3p
- mmu-miR-106a-5p
- mmu-miR-106b-5p
- mmu-miR-124-3p
- mmu-miR-125a-5p
- mmu-miR-125b-5p
- mmu-miR-126a-5p
- mmu-miR-128-3p
- mmu-miR-129-5p
- mmu-miR-137-3p
- mmu-miR-139-5p
- mmu-miR-146a-3p
- mmu-miR-146a-5p
- mmu-miR-146b-5p
- mmu-miR-149-5p
- mmu-miR-15a-5p
- mmu-miR-17-5p
- mmu-miR-181a-5p
- mmu-miR-186-5p
- mmu-miR-1897-5p
- mmu-miR-1912-3p
- mmu-miR-196a-5p
- mmu-miR-206-3p
- mmu-miR-208a-3p
- mmu-miR-20a-5p
- mmu-miR-210-3p
- mmu-miR-219a-5p
- mmu-miR-223-3p
- mmu-miR-24-3p
- mmu-miR-26a-5p
- mmu-miR-27a-3p
- mmu-miR-28b
- mmu-miR-28c
- mmu-miR-291a-3p
- mmu-miR-294-5p
- mmu-miR-295-5p
- mmu-miR-29a-3p
- mmu-miR-29b-3p
- mmu-miR-301b-3p
- mmu-miR-3057-5p
- mmu-miR-30e-5p
- mmu-miR-33-5p
- mmu-miR-340-5p
- mmu-miR-344d-3p
- mmu-miR-344e-3p
- mmu-miR-34a-3p
- mmu-miR-34a-5p
- mmu-miR-34b-5p
- mmu-miR-34c-5p
- mmu-miR-362-5p
- mmu-miR-369-3p
- mmu-miR-374b-5p
- mmu-miR-376b-3p
- mmu-miR-378b
- mmu-miR-380-3p
- mmu-miR-410-3p
- mmu-miR-425-5p
- mmu-miR-466f-3p
- mmu-miR-466l-3p
- mmu-miR-467f
- mmu-miR-499-5p
- mmu-miR-501-5p
- mmu-miR-5130
- mmu-miR-541-5p
- mmu-miR-669a-3-3p
- mmu-miR-669a-3p
- mmu-miR-669f-3p
- mmu-miR-669o-3p
- mmu-miR-687
- mmu-miR-758-3p
- mmu-miR-7a-5p
- mmu-miR-9-5p
- mmu-miR-93-5p

microRNA set: astrocyte differentiation (GO:0048708)
